Organism: Homo sapiens
Source: Rat Genome Database disease ontology annotations
Evidence codes: IAGP association of genotype and phenotype; ISS sequence or structural similarity

Genes annotated directly (1):
- ZFHX2 (zinc finger homeobox 2): IAGP from OMIM; ISS from MouseDO

Disease: Marsili syndrome
A syndrome that is characterized by a lowered ability to sense pain, to experience temperature, and to sweat and that has material basis in heterozygous mutation in the ZFHX2 gene on chromosome 14q11.
Identifier: DOID:0081075
Synonyms: Congenital Analgesia, Autosomal Dominant; Indifference to Pain, Congenital, Autosomal Dominant; INSENSITIVITY TO PAIN, CONGENITAL, AUTOSOMAL DOMINANT; MARSIS
Parent terms: is a hereditary sensory and autonomic neuropathy; is a autosomal dominant disease; is a Congenital Pain Insensitivity
